Disease: spinocerebellar ataxia 27B
Species: Xenopus laevis
Database: Alliance of Genome Resources disease annotations
Description: An autosomal dominant cerebellar ataxia that is characterized by the onset of gait and appendicular ataxia in adulthood, usually around age 55 (range 30 to late eighties) and has material basis in heterozygous GAA(n) trinucleotide repeat expansion in the FGF14 gene on chromosome 13q33.
Identifier: DOID:0061137
Synonyms: SCA27B; spinocerebellar ataxia 27B, late-onset; spinocerebellar ataxia type 27B
Parent terms: is a autosomal dominant cerebellar ataxia
Evidence codes: IEA electronic annotation

Associated genes (2):
- fgf14.L (fibroblast growth factor 14 L homeolog): implicated via orthology, IEA based on FGF14 (Hsa)
- fgf14.S (fibroblast growth factor 14 S homeolog): implicated via orthology, IEA based on FGF14 (Hsa)
